Organism: Mus musculus (genes given as human orthologs)
Source: Harmonizome dataset MPO Gene-Phenotype Associations
Set type: phenotype
Association: gene-phenotype associations from phenotyping studies of knockout mice
Measurement: association by various assays depending on phenotype

Genes (10):
- ARTN (artemin)
- CREB1 (cAMP responsive element binding protein 1)
- ERBB3 (erb-b2 receptor tyrosine kinase 3)
- FFAR3 (free fatty acid receptor 3)
- GFRA3 (GDNF family receptor alpha 3)
- NGF (nerve growth factor)
- NTF3 (neurotrophin 3)
- NTRK1 (neurotrophic receptor tyrosine kinase 1)
- PHOX2A (paired like homeobox 2A)
- RET (ret proto-oncogene)

Gene set: small superior cervical ganglion
reduced size of the group of neurons that is the largest of the ganglia of the sympathetic trunk; normally lies at the base of the skull and innervates the head and neck (Mammalian Phenotype Ontology, MP_0001015)
Link: http://www.informatics.jax.org/searches/Phat.cgi?id=MP:0001015
